# Multiple Endocrine Neoplasia, Type IV

Organism: Homo sapiens
Source: DisGeNET, all sources
Class: Neoplastic Process

Score 0.3 or more (1):
CDKN1B

Score 0.1 to 0.3 (1):
RET

Score below 0.1, mostly text-mined (11):
IFI27, PSMD9, ZNRD2, DCTN6, TMED7, TICAM2, TMED7-TICAM2, H3P23, MEN1, AIP, CIB1

UMLS: C1970712
